Disease: congenital muscular dystrophy-dystroglycanopathy type A10
Species: Rattus norvegicus
Database: Alliance of Genome Resources disease annotations
Description: A congenital muscular dystrophy-dystroglycanopathy type A that has material basis in homozygous or compound heterozygous mutation in RXYLT1 on 12q14.2.
Identifier: DOID:0111239
Synonyms: Congenital muscular dystrophy-dystroglycanopathy with brain and eye anomalies, type A10; MDDGA10; Muscular Dystrophy-Dystroglycanopathy (congenital with brain and eye anomalies), Type A, 10
Parent terms: is a congenital muscular dystrophy-dystroglycanopathy type A
Evidence codes: IEA electronic annotation

Associated genes (1):
- Rxylt1 (ribitol xylosyltransferase 1): implicated via orthology, IEA based on RXYLT1 (Hsa)
